mannose metabolic process
Aspergillus nidulans FGSC A4, Gene Ontology annotations

The chemical reactions and pathways involving mannose, the aldohexose manno-hexose, the C-2 epimer of glucose. The D-(+)-form is widely distributed in mannans and hemicelluloses and is of major importance in the core oligosaccharide of N-linked oligosaccharides of glycoproteins.

Identifier: GO:0006013
Synonyms: mannose metabolism
Parent terms: is a hexose metabolic process
Aspect: biological process
Evidence codes: IBA biological aspect of ancestor; IEA electronic annotation

Genes annotated directly (1):
- ams1 (alpha-mannosidase): involved in, IEA

Genes annotated directly: involved in, IBA (5):
ANIA_02180 ANIA_02638 ANIA_04255 hxkA sec53
